PUROMYCIN
Homo sapiens, Harmonizome dataset DrugBank Drug Targets

An aminonucleoside antibiotic, derived from the Streptomyces alboniger bacterium, that causes premature chain termination during translation taking place in the ribosome. (Chemical Entities of Biological Interest Ontology, CHEBI_17939)

Link: http://www.drugbank.ca/drugs/DB08437
Set type: drug
Association: protein-drug associations by manual literature curation
Measurement: association by literature curation

Genes (13):
RPL23 SNU13 RPL19 RPL10L RPL26L1 RPL3 RPL37 RSL24D1 RPL15 RPL11 RPL8 RPL13A RPL23A
